microRNA set: mir-7479
Organism: Gallus gallus
Source: miEAA, miRBase Family precursor

microRNAs (3):
- gga-mir-7479-1
- gga-mir-7479-2
- gga-mir-7479-3
